MP_ABNORMAL_SUPRAHYOID_MUSCLE_MORPHOLOGY
Mus musculus, MSigDB 2026.2.Mm, Mammalian Phenotype Ontology

any structural anomaly of any of the four muscles located above the hyoid bone in the neck; these muscles include the digastric, stylohyoid, geniohyoid, and mylohyoid muscles and are all pharyngeal muscles, with the exception of the geniohyoid muscle; they have different actions but in general assist in elevating the hyoid bone and widening the esophagus during swallowing

Exact source: MP:0030240

Members (7):
- Dlx5 (distal-less homeobox 5)
- Hoxa2 (homeobox A2)
- Hoxb1 (homeobox B1)
- Morc2a (microrchidia 2A)
- Npat (nuclear protein in the AT region)
- Sh3pxd2a (SH3 and PX domains 2A)
- Ssr2 (signal sequence receptor, beta)
